GO term: sarcoplasmic reticulum lumen
Species: Gallus gallus
Database: Gene Ontology annotations
Description: The volume enclosed by the membranes of the sarcoplasmic reticulum.
Identifier: GO:0033018
Parent terms: is a endoplasmic reticulum lumen; part of sarcoplasmic reticulum
Aspect: cellular component
Evidence codes: EXP inferred from experiment; IBA biological aspect of ancestor; IEA electronic annotation; ISS sequence or structural similarity

Genes annotated directly (3):
- HSP90B1 (heat shock protein 90 beta family member 1): located in, IEA; ISS
- SRL (sarcalumenin): located in, IEA; ISS
- CASQ2 (calsequestrin 2): is active in, IBA | located in, EXP PMID:2302244; IEA

Genes annotated directly: located in, IEA (4):
LOC107050717, CALR3, LOC107050773, CALR
